Organism: Rattus norvegicus
Source: Alliance of Genome Resources disease annotations
Evidence codes: IEA electronic annotation

Associated genes (6):
- Nav2 (neuron navigator 2): implicated via orthology, IEA based on Nav (Dme)
- Ints8 (integrator complex subunit 8): implicated via orthology, IEA based on INTS8 (Hsa)
- Nav1 (neuron navigator 1): implicated via orthology, IEA based on Nav (Dme)
- Exoc2 (exocyst complex component 2): implicated via orthology, IEA based on EXOC2 (Hsa)
- Pi4ka (phosphatidylinositol 4-kinase alpha): implicated via orthology, IEA based on PI4KA (Hsa)
- Nav3 (neuron navigator 3): implicated via orthology, IEA based on Nav (Dme)

Further genes annotated to more specific terms (5):
Cdk5, Cdk18, Ncoa7, Oxr1, Tldc2

Disease: cerebellar hypoplasia
A cerebellar disease that is characterized by a cerebellum that is smaller than usual or not completely developed.
Identifier: DOID:0070338
Synonyms: congenital cerebellar hypoplasia
Parent terms: is a cerebellar disease; is a Nervous System Malformations; is a Developmental Disabilities
Child terms with annotated genes: cerebellar hyplasia/atrophy, epilepsy, and global developmental delay (3); lissencephaly 7 with cerebellar hypoplasia (2)
